Organism: Saccharomyces cerevisiae S288C
Source: Saccharomyces Genome Database phenotype annotations

Genes whose perturbation gives this phenotype (44):
- MLS1 (malate synthase MLS1): null, heterozygous diploid, systematic mutation set PMID:24360837
- MRPS35 (mitochondrial 37S ribosomal protein mS45 MRPS35): null, heterozygous diploid, systematic mutation set PMID:24360837
- SEC26 (coatomer subunit beta): null, heterozygous diploid, systematic mutation set PMID:24360837
- ATP16 (F1F0 ATP synthase subunit delta): null, heterozygous diploid, systematic mutation set PMID:24360837
- SPT16 (chromatin-remodeling protein SPT16): null, heterozygous diploid, systematic mutation set PMID:24360837
- YHL005C (uncharacterized protein): null, homozygous diploid, systematic mutation set PMID:24360837
- YBR113W: null, heterozygous diploid, systematic mutation set PMID:24360837
- DSS1 (exoribonuclease II): null, heterozygous diploid, systematic mutation set PMID:24360837
- NSP1 (FG-nucleoporin NSP1): null, heterozygous diploid, systematic mutation set PMID:24360837
- CAT5 (putative monooxygenase CAT5): null, heterozygous diploid, systematic mutation set PMID:24360837
- RER2 (ditrans,polycis-polyprenyl diphosphate synthase): null, heterozygous diploid, systematic mutation set PMID:24360837
- CTR1 (high-affinity Cu transporter CTR1): null, heterozygous diploid, systematic mutation set PMID:24360837
- MRP49 (mitochondrial 54S ribosomal protein mL61 MRP49): null, homozygous diploid, systematic mutation set PMID:24360837
- CHL4 (Chl4p): null, heterozygous diploid, systematic mutation set PMID:24360837
- MAC1 (Mac1p): null, heterozygous diploid, systematic mutation set PMID:24360837
- YPR123C: null, heterozygous diploid, systematic mutation set PMID:24360837
- RSM25 (mitochondrial 37S ribosomal protein mS23 RSM25): null, heterozygous diploid, systematic mutation set PMID:24360837
- COX12 (cytochrome c oxidase subunit VIb): null, homozygous diploid, systematic mutation set PMID:24360837
- RIM101 (alkaline-responsive transcriptional regulator RIM101): null, heterozygous diploid, systematic mutation set PMID:24360837
- COQ4 (ubiquinone biosynthesis protein COQ4): null, heterozygous diploid, systematic mutation set PMID:24360837
- SEC21 (coatomer subunit gamma): null, heterozygous diploid, systematic mutation set PMID:24360837
- CBP4 (Cbp4p): null, homozygous diploid, systematic mutation set PMID:24360837
- RSM24 (mitochondrial 37S ribosomal protein mS35 RSM24): null, heterozygous diploid, systematic mutation set PMID:24360837
- TCM62 (Tcm62p): null, homozygous diploid, systematic mutation set PMID:24360837
- MRPL24 (mitochondrial 54S ribosomal protein bL28m MRPL24): null, heterozygous diploid, systematic mutation set PMID:24360837
- QCR9 (ubiquinol--cytochrome-c reductase subunit 9): null, homozygous diploid, systematic mutation set PMID:24360837
- ATP3 (F1F0 ATP synthase subunit gamma): null, heterozygous diploid, systematic mutation set PMID:24360837
- CYT1 (ubiquinol--cytochrome-c reductase catalytic subunit CYT1): null, heterozygous diploid, systematic mutation set PMID:24360837
- PET117 (Pet117p): null, homozygous diploid, systematic mutation set PMID:24360837
- RET2 (coatomer subunit delta): null, heterozygous diploid, systematic mutation set PMID:24360837
- HAP2 (transcription activator HAP2): null, homozygous diploid, systematic mutation set PMID:24360837
- COX5A (cytochrome c oxidase subunit Va): null, homozygous diploid, systematic mutation set PMID:24360837
- RPL23A (60S ribosomal protein uL14 RPL23A): null, heterozygous diploid, systematic mutation set PMID:24360837
- AFT1 (DNA-binding transcription factor AFT1): null, heterozygous diploid, systematic mutation set PMID:24360837
- YDL196W: null, heterozygous diploid, systematic mutation set PMID:24360837
- COP1 (coatomer subunit alpha): null, heterozygous diploid, systematic mutation set PMID:24360837
- PMR1 (Ca(2+)/Mn(2+)-transporting P-type ATPase PMR1): null, heterozygous diploid, systematic mutation set PMID:24360837
- TUP1 (chromatin-silencing transcriptional regulator TUP1): null, heterozygous diploid, systematic mutation set PMID:24360837
- PFA3 (palmitoyltransferase PFA3): null, heterozygous diploid, systematic mutation set PMID:24360837
- COQ9 (ubiquinone biosynthesis protein COQ9): null, heterozygous diploid, systematic mutation set PMID:24360837
- CYC8 (transcription regulator CYC8): null, heterozygous diploid, systematic mutation set PMID:24360837
- COX9 (cytochrome c oxidase subunit VIIa): null, homozygous diploid, systematic mutation set PMID:24360837
- CYT2 (cytochrome c1 heme lyase CYT2): null, homozygous diploid, systematic mutation set PMID:24360837
- GDT1 (putative ribosome biosynthesis protein GDT1): null, heterozygous diploid, systematic mutation set PMID:24360837

Phenotype: resistance to chemicals: decreased (D-glucose)
Parent terms: is a resistance to chemicals: decreased
